Organism: Homo sapiens
Source: MSigDB 2026.2.Hs, GO molecular function

Members (7):
FANCM, WRN, RECQL, RECQL5, BLM, RECQL4, SMARCAL1

Set: GOMF_FOUR_WAY_JUNCTION_HELICASE_ACTIVITY
four-way junction helicase activity
Exact source: GO:0009378
